Organism: Homo sapiens
Source: DGIdb

Targets (6):
- FEN1 (flap structure-specific endonuclease 1): DTC
- POLI (DNA polymerase iota): DTC
- POLK (DNA polymerase kappa): DTC
- RACGAP1 (Rac GTPase activating protein 1): DTC
- RAD52 (RAD52 DNA repair protein): DTC
- TARDBP (TAR DNA binding protein): DTC

Compound: FAGARONINE
